Organism: Xenopus laevis
Source: Gene Ontology annotations
Aspect: biological process
Evidence codes: IEA electronic annotation; ISS sequence or structural similarity

Genes annotated directly (1):
- wtap.L (WT1 associated protein L homeolog): acts upstream of or within, IEA; ISS

Genes annotated directly: acts upstream of or within, IEA (8):
nsrp1.L, rbfox3.S, rbm15.L, rbfox2.S, rbm15.S, rbfox2.L, tia1.L, wtap.S

Genes annotated directly: acts upstream of or within, ISS (14):
- arglu1.S (arginine and glutamate rich 1 S homeolog)
- fmr1.L (fragile X messenger ribonucleoprotein 1 L homeolog)
- fmr1.S (fragile X messenger ribonucleoprotein 1 S homeolog)
- rbm24.L (RNA binding motif protein 24 L homeolog)
- rbm24.S (RNA binding motif protein 24 S homeolog)
- rbm5.L (RNA binding motif protein 5 L homeolog)
- rbm5.S (RNA binding motif protein 5 S homeolog)
- rbm8a.L (RNA binding motif protein 8A L homeolog)
- rbm8a.S (RNA binding motif protein 8A S homeolog)
- rbmx.S (RNA binding motif protein X-linked S homeolog)
- rbpms2.S (RNA binding protein with multiple splicing 2 S homeolog)
- rest.L (RE1 silencing transcription factor L homeolog)
- rest.S (RE1 silencing transcription factor S homeolog)
- smu1.S (SMU1, DNA replication regulator and spliceosomal factor S homeolog)

GO term: regulation of alternative mRNA splicing, via spliceosome
Any process that modulates the frequency, rate or extent of alternative splicing of nuclear mRNAs.
Identifier: GO:0000381
Synonyms: regulation of alternative nuclear mRNA splicing, via spliceosome
Parent terms: is a regulation of mRNA splicing, via spliceosome
Regulates: regulates alternative mRNA splicing, via spliceosome
